Factor: UBTF (upstream binding transcription factor) (part 3 of 5)
Species: Homo sapiens
Database: GTRD 20.06
Method: at least one ChIP-seq meta-cluster of the factor in the promoter, -1000 to +100 bp from the transcription start site

Bound genes, continued:
DNMT1, RIOX2, SMKR1, RAB7A, ENSG00000274760, CHEK1, MT1X, POLR3F, GAA, IFT74, ATP2A1-AS1, MPDU1, DNAJB1, SEC61G, TMEM255B, ATP5MG, AP5Z1, ZNF532, OSBPL5, RCOR2, TMEM164, MIR4522, FUBP1, AL365436.2, CIRBP,
PRKRA, ATG13, ENSG00000225398, C6orf120, NT5C3B, SIVA1, SNRPB2, PACSIN2, HOXA1, NDST1, DGKA, ANXA2R-AS1, AADACP1, UCHL3, PSMB8, ARHGAP28, ENSG00000273184, AC020765.2, SYNE2, ENSG00000230992, BBS7-DT, C11orf91, MIR6720, CEP83-DT, ITPR3,
IFITM2, EIF2B5, SEC61G-DT, LONP2, WWTR1, GLOD4, MGRN1, HACD1, ENSG00000278977, TUBBP9, APTR, HAGHL, TREX1, PSD2, ZNF440, NHEJ1, AHI1, ATP6V0D1, SEC24B, FBLN2, RNF216P1, FAM217B, KCNMA1, ENSG00000253428, OTOP2,
NSD2, DDX18, LINC02361, ORAI1, TSLIG3C, ATRX, GPR27, DLST, KIAA1191, MIR99AHG, CCDC187, LNP1, FAR2, NEK5, FGF1, GATAD2B, ENSG00000280671, ERO1A, EDARADD, KITLG, WDR54, NXPE3, PI4KB, ENSG00000250299, PPP1R3C,
AC243829.1, MIR6089, ENSG00000255121, ENSG00000280043, UST, ENSG00000215154, ACP6, ENSG00000236442, BST1, AC051619.8, SRGAP2, CABIN1, AC009097.4, ZNF639, CHKB, RBM12, SUV39H2, TUBGCP3, ZSWIM3, EPC2, PHRF1, LINC01990, ENSG00000270754, GPATCH8, DUSP14,
SLC2A1-DT, ENSG00000256717, SLC25A43, PPP1R13B, STAU1, TRIM37, AC005486.1, GSK3B, RPS19, LINC01336, ENSG00000254670, ASGR1, PPP2R2A, ENSG00000250030, C19orf47, CENATAC, PDCD2, C21orf58, SLC25A28, ZNF506, BLCAP, PRPF6, CBX3, AL138885.2, INTS8,
NARS1, KIF12, ENSG00000236617, OAS3, NBEAL2, CDKN1C, CLTB, H3-3A, TATDN3, ENSG00000280893, ENSG00000269026, FBXO9, SLC35B3, SPINT1, COPS2, TRIM2, CCNYL1, FIG4, MDN1, SIX1, KIF15, EZH2, YY1AP1, MALAT1, PELI2,
PLCH1, PLEKHH3, ENSG00000183308, MIR6876, CNBD2, ENSG00000233058, SEPTIN1, AC027449.1, BAG2, LOC124900217, ZNF85, ENSG00000251539, ENSG00000256594, ENSG00000260778, ENSG00000246877, TPM1, METTL22, HDAC1, ZSCAN29, ENSG00000250061, MRM2, CNTNAP3, SVIP, CHRAC1, GOLGA8B,
C4orf36, LZTFL1, TRABD, GPR78, TMX2-CTNND1, CFAP74, CLPTM1, RAPGEF4, BNC1, FBXW11, DAZAP2, NCBP1, CHTF8, MMP14, DNAJC3, SEMA3B, CENPH, SLC44A2, NQO2, RPA2, RWDD3-DT, KIAA0586, ZNF706, TESK2, AQR,
ZNF219, NFKBIB, CTU2, CD101-AS1, TMEM217, BTBD2, CAP2, TWSG1, RMC1, DYNLL2-DT, ARF5, LOC105371240, GABBR2, PIAS3, RHOC, LYN, AC010223.1, EHBP1-AS1, UAP1L1, ENSG00000280061, SCYL1, SLC40A1, PIGO, COG2, ALG1,
MCUB, DNAJB5, ESAM, MYOF, LOC388282, NOVA1, GLCE, ISG15, INTS6L, TMEM11, ZNF436-AS1, FADD, BNIP2, H2BC10, ARL2BP, ENSG00000267140, PTBP1, GOLGA7B-DT, GORASP2, THPO, CTSZ, OSMR, HOXB3, SLC39A13, TMC6,
POLR1E, ERBB3, ZYX, CSHL1, ENSG00000271576, ZFAT, CCDC174, NDUFAF4, AP001160.3, CAB39, ENSG00000236354, PKM, RPL39, EMC8, SLC39A10, SERPINI1, MIR4434, CDH11, LRRC75A, ARK2N, H1-10, MED21, CDK7, RETREG1, RTN1,
MIR1302-3, ENSG00000278400, ENSG00000252211, PYGO2, EIF3J, GLRX3, LRSAM1, FOXA1, DHX16, PROKR1, SOX17, AC073046.1, ANKRD23, TOP2B, STAG1, SRI, ALDH1B1, RPP38-DT, UMPS, ENSG00000283619, AL357033.3, C2CD2L, MIXL1, EFNA1, TMED7,
ADCYAP1, GSPT1, UQCC2, UBALD2, YAP1-DT, PRKN, BSDC1, AC132872.2, GFER, MAP3K20, MAGOH, PIWIL4-AS1, CLN8, H2BC5, TUSC2, EIF1B, ZNF696, WASL-DT, NUSAP1, NUDT18, TNFRSF19, SLC25A12, NTSR1, ATR, SDHAF2,
PABPN1, CYC1, ABITRAM, MIR6790, NREP, IL21R, MAP7-AS1, WDR20, INO80, AC074032.1, ZFP37, MT1E, SPOUT1, AARD, FRMD8, PTBP3, MOSPD1, PPP1R8, DNAAF9, VPS54, SNHG4, CDC42EP1, ARHGAP26, BANK1, PDRG1,
PDP1, NR2F1, ENSG00000247381, HK1, ATP5MK, MLKL, DPH5, NUDCD3, BAD, SDHB, CCDC77, H2BC8, CPNE5, DPY19L1, CES2, SLC30A1, TTC9-DT, AKAP1-DT, CERS6, ADAMTS19, ZNF775-AS1, WDR43, PHLDB1, CCDC14, IKBKE,
LSM3, MCPH1, MIR760, DENND1B, GRIFIN, L3HYPDH, MIR4710, MFNG, LOC107985532, AC005696.1, AC068205.2, RASGEF1B, ATP5ME, LINC01116, AKAP19, AL589843.1, SIRT7, TTC1, PRORP, TTPA, RSPO1, KCTD10, IGFBPL1, MYBBP1A, AC010319.3,
ATG9B, ZFP36L2, GLS, KANK2, RPS25, ENSG00000272438, MRPL18, AC004706.1, RPP38, IRF4, AC117394.2, SEPTIN2, C12orf43, ENSG00000273106, TLE1-DT, MIR3166, B4GALT7, SLC43A1, OSTM1, LAMC1, TRAPPC12, SLC26A6, LINC00680, STK35, ZNF384,
SLC30A7, LSM1, ENSG00000267799, B2M, ISYNA1, ERC2, ZNF252P, SUMF2, TMEM248, MTG1, ZNF433-AS1, PITPNA, POMGNT1, PLAU, BCL7A, MID1, MOK, ENSG00000253133, TBC1D19, TRMT13, ENSG00000256721, SNAP91, TRABD-AS1, IFT25, SHBG,
GPHN, SAXO6, DNAJC25, MOCS2-DT, MIR9-1, ENSG00000250344, ZFHX4, SYAP1, ACYP2, GLRX2, ANO10, CISD1, ENSG00000245281, PCGF6, OR4A17P, CCDC59, BAHCC1, SNORD46, ENSG00000223799, C7orf25, CACNA1A, PPP1R35-AS1, PIGX, EXT2, HINT3,
WDR89, TAGLN3, SNX31, ZNF704, ENSG00000282988, SS18, PALS2, MSRB1, ZC3H4, RPLP0, AC015845.2, ENSG00000272057, GDF9, GPR75-ASB3, EXOSC7, FBXO42, SUGT1, XKR4, FMC1-LUC7L2, DTWD1, PARP14, ZMIZ1-AS1, HCG22, RNF166, SP2,
EEFSEC, TPM4, CCDC42, TYW2, IL13RA1, ENSG00000269019, CALR, SNIP1, C4orf33, SLFN13, PLXNA4, MED24, C1orf220, ACAD10, TTC4, SERAC1, SRP68, LOC101927702, CNGA1, KARS1, MILIP, AJUBA, AC025048.1, FGGY, USB1,
IL18R1, ST20-MTHFS, PIK3C2B, ENSG00000188002, LMBR1L, RGS2, TSNARE1, NPNT, EPDR1, PBK, PTPN12, FASTKD4, RNU6-2, SAV1, GTF3C5, LDOC1, TNFAIP2, ARPIN, AL031710.2, OLIG1, ENSG00000258376, B4GALNT3, UTP15, CDRT15P3, TTC6,
CHRM3, ENSG00000227492, SEMA6C, ENSG00000254692, MAEL, COIL, NUFIP2, PAIP1, ZNF300, AL078599.2, ENSG00000196741, ZNF860, MAP2K7, ENSG00000261886, ENSG00000105889, NARS2, INKA2, TM2D1, TMEM43, PTGFR, VSTM2L, CASP4, PMF1, SMARCC2, RNA5SP280,
PTPRJ, NBR1, NR2C1, ROM1, OPHN1, DYRK4, ENSG00000241907, FAM237B, ENSG00000260173, BCAT1, SLC3A2, PICALM, ZAR1L, CHMP1A, ENSG00000214189, MIR516B1, GPR158, EIF3D, AC016773.1, AMER3, BUB3, CAMK2D, RXRB, ENSG00000259843, USP44,
LTAP1, PELI1, HS3ST3A1, CLCN4, SNX6, HOXD1, ENSG00000166104, ENSG00000261575, FBXO7, LOC101929270, POFUT1, CILK1, EDEM1, ENSG00000258503, AC090844.2, LINC00863, PURG, RUNDC3A, AC068790.6, IL11, ZNF182, SIL1, COPA, AC018653.1, STARD7,
NCOR1, TENT5A, RHBDF1, ENSG00000270316, ENSG00000235021, DCAF7, LIX1L-AS1, MIR4674, DDX52, NFIL3, NFKBIE, DUSP11, SLC25A29, METAP2, TRIM13, NMD3, TRMT11, SH3BGR, RAD23A, RASSF8-AS1, TM2D2, CLK2, ACKR2, ARHGAP20, KLHDC2,
APH1A, SFPQ, ENSG00000244649, SRPK1, TRAK2, TENM3, ENSG00000204352, TADA3, TCP1, NDUFB9, AGO4, TCP11, ENSG00000272195, EPM2A, JHY, LOC101927609, ARRDC2, MIR4492, C2CD5, GALNT7-DT, LCA5, ENSG00000178636, AHNAK2, BLTP1, HAAO,
SYBU, ENSG00000233225, BRD9, ENSG00000281348, ZMYND12, PRH1, DCAF12, ZNF786, AEBP2, FAM76B, VGLL3, MCRIP1, MYL5, SCAMP5, RO60, RAD51C, KCTD9, ENOPH1, EIF3K, ENSG00000272721, TDRP, POU2AF3, SAMD11, RNF14, SLC24A1,
SH3BGRL3, AC024267.6, MKS1, MAP1S, CFAP276, EIF2AK4, UBXN2B, PKP2, RFNG, CORO2A, ACSF3, ASH2L, SEC63, MID2, GALE, ENSG00000226435, NRDC, DBIL5P, ENSG00000270673, SLC30A4, SYCE1L, FABP5P5, UBIAD1, CARM1, TIMELESS,
DPM2, PPHLN1, ATOX1, YTHDC2, ZNF121, CYP2E1, LRRC37A6P, LRFN5, FAM120A, AC084018.1, NECTIN1, SARNP, AKR1A1, NDUFA10, PLEKHA8, AGAP2-AS1, PCBD2, GAL3ST4, RPF2, TECPR1, TEX261, HSPA12A, EIF2AK2, RAD54L, SCRN2,
AC096920.1, EOGT, AC079610.1, POLR3K, ENTREP2, CPEB4, C3orf52, YIPF2, ACADSB, TWF1, RNU4-52P, CLCN5, ZNF282, AMZ2, PATJ, ARHGEF28, RILP, GATD1-DT, NQO1, NCOA1, LYPLA1, VIRMA-DT, ADARB2, ALG5, PRICKLE1,
AL008723.1, KAZALD1-DT, TMEM134, ENSG00000267059, CASP2, STK3, GMPPB, MIR3928, CKS2, ZFAND5, ENSG00000227540, GADL1, WDR81, ENSG00000250622, MRPS35, INTS12, ENSG00000254348, SLC18A3, CYB5D2, TTC3, ENSG00000275646, NCOA3, ANGPTL4, QPCTL, TMEM120A,
SLC30A3, RHNO1, PDHX, ENSG00000229672, CPSF7, L3MBTL3, OTUB2, GZF1, LPIN2, DIABLO, MAPK10, EML2, ERMARD, CCNK, XIAP, RPL23AP7, THOC5, ZNF781, NSA2, PGM2, RNFT1-DT, ANKRD37, SRPK2, VDAC2, ANKRD12,
HMBOX1, RIMS1, ATP5F1E, RAC2, MAN1C1, MAP1LC3B, GJA4, MTF2, ENSG00000233255, BRICD5, UBTD2, ACSL3, CEP120, SPTY2D1, ZNF302, NAGPA-AS1, MEF2A, NUMA1, HSDL1, RNF130, EIF2A, LUC7L2, PDSS1, ENSG00000183148, NTRK2,
HECW2, MED16, ENSG00000204685, ARPC1A, MRPS6, ADD2, ILDR2, DGAT1, ENSG00000259354, AC114956.1, C1QTNF2, SNAP25, MATCAP1, CTNNBIP1, HNRNPUL1, C8orf58, SIRT1, SACK1F, REXO2, ENSG00000234695, LOC101929460, NOP58, MYO1B, LINC01410, CCDC78,
ALG10, HLA-E, RNF40, USP36, GBP3, TANGO6, LINC00237, NRM, KIF20A, ARID4B, UBE2R2, MELTF-AS1, VESTAR, AC010198.1, LINC01144, SLC1A4, LINC01126, WDR45, NBPF25P, ACE, C1orf216, ENSG00000250753, UTP20, KBTBD8, CRPPA,
H1-4, LINC01679, GRIN2A, ENSG00000273340, ANKRD13C, CTPS1, FAM162A, HIVEP2, ENSG00000227036, SLC39A3, SCARB2, MKKS, CCT6B, MAHAC, IRAG1-AS1, LOC105369885, RNF128, TJAP1, ATRNL1, NBDY, VPS51, TANK, ATP5MF-PTCD1, SAP30-DT, TTC38,
GASK1B-AS1, MAPK9, ZMYM4, TESMIN, ENSG00000260493, ENSG00000249650, MOB1A, OCRL, UBN1, MXRA7, GLIS2-AS1, NAGPA, AC106799.1, RAF1, SLC18B1, RPL26L1, PARGP1, ZNF511, R3HCC1, HERC6, JDP2, LINC01115, ENSG00000225978, LDLRAP1, ENSG00000258633,
GCLM, NMUR1, PBX1, SMARCD3, MPHOSPH10, AREG, ZNF45, DDX5, MTHFD2, ATMIN, RECK, NSL1, LINC00857, TERF2, GIT2, BCRP4, SEM1, ENSG00000224311, ADCK2, DDX59, UBE3B, SOX21-AS1, NEU1, RHBDD3, MEMO1,
SATB2-AS1, SSBP3, ARMC10, FANCI, TBC1D4, BMS1P4-AGAP5, TMEM150A, MYL3, GTF2I, CC2D1A, DCAF8, WNK1, SDSL, UBE4B, IL5RA, TLL1, ORC6, CYP26B1, PTPN18, ARSK, AL138831.2, MARVELD2, LIPE, ARAP2, SUN2,
HIF1A, ETV6, KLHL2, DHX35, ABHD6, GFM2, PRKAR1A, AC025580.3, H2BC12, EPM2A-DT, GSEC, SMIM5, LUC7L3, TM4SF1, FRS3, ENSG00000278013, TTC41P, GDPD1, ENSG00000224616, NIPAL4, FAF1, GART, RMP64, ZNF174, LIN7B,
NFE2L2, MDM2, SELENOOLP, ARPC4-TTLL3, AC073314.1, ISM2, ADAM17, CCT4, MRPL20, VPS26A, CCDC177, ULBP3, HMMR, FBXO33, KDM1A, PTH1R, DAAM1, ENSG00000159239, ZSCAN25, SPACA9, MAML1, ZFX-AS1, ATP6V0E2-AS1, GSR, DSG1-AS1,
ROPN1L, ENSG00000266473, ENSG00000260657, DBF4, TFE3, CAST, TMEM150C, SRXN1, ATF6, PDXK, ZNF549, PREP, AC233992.3, LAMB1, STRN, RPS10-NUDT3, PJVK, LIFR-AS1, TBC1D2B, AC106028.2, INTS10, MICAL1, C16orf46, PCMT1, TMCC1,
ARID5A, SETD6, LPCAT3, SLC4A8, EXO5, PRNP, ENSG00000236677, RNA5SP499, FBL, PXK, POLR3A, PROCR, GRAMD2B, NKTR, MAP7D1, OTUD5, H2BC6, STX1A, FBXO46, DSE, SNRPB, FBF1, EXOC2, PPP6R3, ART3,
ENSG00000256128, ANKHD1, DEFB116, CSTBP1, LIN9, ENSG00000258017, ARPP19, PPME1, DLX1, LRATD1, AIG1, ZNF397, SETD5, SNRPG, PURA, PPP4R3B, TGFBR3L, HDGFL2, TINF2, NCBP2AS2, VPS13A-AS1, KDSR, ENSG00000259130, ACTR3C, CAND1,
ENSG00000256500, VPREB3, SRSF6, TTLL9, ENSG00000257303, RGS17, TP53I11, AFF4, PABPC1, MFSD12, QTGAL, IFNGR1, FANCA, ENSG00000258793, ARHGEF2-AS2, GPN1, DISP2, MIR31HG, MAD2L2, ZSCAN2, CAP1, TPTEP1, ACTR3, VIPR1, KLF4,
TMBIM1, AC003102.1, TTI1, AL139424.1, ENSG00000277583, BOLA3, AC021549.1, PEX12, ATP5MC2, COPB2-DT, FAM171A1, SMCO4, PDLIM2, LOC124903031, AFG2B, ENSG00000255864, SEC22B, CCDC85A, B4GAT1, AC073389.1, PPP1R10, IL36R, CCDC38, TRIM41, SLC2A8,
ENSG00000283143, SOD2, OTUD6B, PRDM10, SLC35B2, PTPN20, NAAA, SLC4A10, BAIAP2L2, CPNE2, CSE1L-DT, NPC2, ST8SIA6, DHRS3, DHRS4-AS1, EHD2, RAD51, TMED10, SOCS2-AS1, LOC100131496, ENSG00000273341, SNHG31, PDF, ERC1, AGAP3,
ENSG00000279444, ENSG00000279283, FAM221B, GJB5, PLEKHM2, MEA1, ATP6AP1-DT, THSD1, TMEM18-DT, HDAC11, ENSG00000267002, EXOC8, AC233280.1, MORC3, DIS3L, MED20, IFT27, LY75-CD302, ENSG00000269590, TPD52L2, SSB, SANBR, RBAK, SSR2, RCAN2-DT,
CPLANE2, ATPSCKMT, AL731577.2, USP34-DT, AC011468.5, SNTB2, LOC105372705, AC004803.1, CHMP4A, SEMA4C, TCTN1, CYB5R5, NAP1L4, LENG8-AS1, ELAPOR2, TSC2, SENP6, ENOX1, DPY19L2P3, CHTF18, TM4SF19, BRCA2, AKT1, PLPPR2, AMPD3,
ITGB1BP1, DMWD, ZMYND11, LINC01356, RNF8, EPB41L5, ITK, CR382287.2, TMPOP2, DMXL1, USP3, BCL9L, KDM8, CRNKL1, TOP1MT, ENSG00000249852, ENSG00000267764, KIFBP, ENSG00000277524, CCDC169-SOHLH2, PLAA, AC005538.1, BAG4, BDP1, ZNF710,
LNCOC1, POMT2, LARS1, TMEM101, GCDH, TARS1, JMJD4P1, CCDC88C-DT, MEST, FAIM, ENSG00000226133, LINC01902, AMIGO2, ANKFY1, SARAF, ENSG00000236514, HELB, TIMMDC1, ATG16L1, TRMT5, METAP1D, VWA8, SERP1, METTL1, DSP-AS1,
ZNF609, ENSG00000270069, BACE2, MGST1, LOC102724087, TCEANC, S100A3, ENSG00000238287, FLVCR1, EGFLAM, EPSTI1, ENSG00000274396, GNAL, NAPEPLD, FERRY3, MCL1, ING2-DT, HNRNPL, RAB5IF, ENSG00000272734, MIR3613, FANCB, KRT73-AS1, GPAT4, TBXT,
ATRAID, DZANK1, ENSG00000250666, TRAM1, EIF2S1, HSP90AB1, XPNPEP1, DDX39B-AS1, CYP1B1, DOP1A, ZBTB38, EIF2AK3-DT, AL353771.1, SCAF11, ZWILCH, ENSG00000270982, ENSG00000229715, LVRN, C18orf32, MYNN, PURB, CENPO, IDS, KLF2-DT, LINC00240,
TEP1, AC026803.2, BCAT2, COQ4, KIN, UBE2J1, CFAP69, TLCD4, HLCS, ERMP1, NRG1, CDKN2C, SLC29A3, AL357054.3, ENSG00000246982, AMDHD1, TECR, CSF1R, LINC02875, ENSG00000279393, MINDY1, DUS1L, CD99, SNRPF-DT, HS3ST2,
UBXN2A, TNRC18, MFSD8, ZNF682, TTC23-AS1, GMDS, NCAPD2, RNF138, AC007686.3, IFT74-AS1, GPATCH2, DOCK7-DT, GOT2, SNORD54, AC090912.1, ATP6V1G2-DDX39B, COQ8B, NRIP3-DT, DHCR7-DT, MYO9A, BICRA-AS2, DNAJB4, SNORD116-11, STARD10, LOC124907880,
CYSRT1, MYL11, MDH2, SEC24B-AS1, ENSG00000228327, PITHD1, ENSG00000277460, RASGEF1C, NEO1, CDH18, SRSF9, RHOT2, TBX1, ACADL, SYN2, TACC1, BCL2L12, ENSG00000272980, PLEKHO1, ENSG00000242147, LTV1, CIPC, UBE2E2-DT, BAG6, CALHM6,
DNAJC19, ENSG00000255198, IPO7, TMX4, UBE2G2, PRELID2, ENSG00000269514, ALDH6A1, TSEN54, CD2BP2, ENSG00000248873, WNT2B, STOX1, DTNBP1, NUDT10, DYNC1LI2-DT, ZNF644, DNTTIP1, MAT2A, RIMKLB, AAAS, NR2F2-AS1, ATG3, RUBCN, DIS3L2,
TOR1AIP1, TIMM10, CSTF3-DT, STAG3, ENSG00000223745, ARAP3, ABLIM1, NANP, ITPKA, TUBA4A, FLT3, MYADM, POGK, HEBP1, ENSG00000279075, HEY2-AS1, ENSG00000238045, PEX16, TATDN1, ENSG00000256514, LOC124900268, HOMEZ, TTLL10, PPIL3, HSPA2,
STARD4-AS1, TFCP2L1, PDE7A, KMT5B, WDR44, RAC3, AHCTF1, ENSG00000277072, ENSG00000258311, FAM13A, SNAI3-AS1, AC090826.2, DDX39A, C11orf97, RASD1, AC087164.1, MRPL24, MRPL27, IDI1, TRIM39, CTDSP1, RMND1, FLG-AS1, ZCCHC10, TSC22D2,
TRIM67, SETBP1-DT, LINC03052, HBS1L, SNORD115-30, RUNX2, ZBTB24, LOC645967, AL136301.1, RNPEP, FAM169A, GNPDA1, PRDX1, ZNF236, FGF12-AS2, ARHGAP40, FAM107B, TMA7B, MAP7, EPS15, CASP3, ENSG00000196826, PGAP4, AL356310.1, ENSG00000230092,
CNTROB, ALDH3B1, POLM, AL390860.1, AL445645.1, PPP1R14A, PKN2, TCERG1, ENSG00000249888, ENSG00000219993, CELSR3, ENSG00000234571, COPG2, C14orf119, VTN, TPCN1, RN7SL52P, JMJD1C, DDX19B, SSPN-AS1, EXOSC3, TSC22D1, INTS13, CACUL1, ENSG00000275674,
TERC, TTYH3, RFESD, TCEANC2, CASZ1, CNTRL, TENM2, TRIP10, ARPC1B, CTH, LSM8, FGFR2, NGLY1, NDUFC2-KCTD14, SLC25A24, ARB2A, TBCB, AP5M1, ST3GAL2, NEK6, GFI1, B3GALNT1, CTSH, CALML4, PRELID3A,
ABHD18, RBPJ, AC012676.3, LOC124902453, OCEL1, KLF10, FBLN5, RASA1, ENSG00000225422, DCDC1, GPCPD1, NANOS1, SLC16A12, AC245052.1, SPRYD3, H1-2, SASS6, TP53BP1, SELENOW, TRBJ2-7, EFNA4, VARS2, RPL15, RGS12, GLT8D1,
RIC1, EPHB6, ARFGEF2, UBE2K, PGM1, KEAP1, SYNM, ANKRD19P, CSNK1G3, RHBDL2, AC108134.2, DDX11-AS1, ENSG00000260219, SNCG, TMEM203, RTN4, FKTN-AS1, ENSG00000227141, ACVR2A, ERI2, IRF3, MTIF2, RAPH1, H3C9P, CTDSP2,
DUSP2, SPNS2, HOOK2, CCNB1, GABARAPL2, CNR1, SLC33A1, IMPACT, RPS10, RGS20, RCC1, AJAP1, BRD2, TOM1L1, INKA2-AS1, CBL, ZNF496, CHRM1, FKBP9, CKAP2, EEF1A1P23, ENSG00000227295, COX6C, ACACA, PLEKHB2,
TSNAX, KCTD21-AS1, PIGN, CNOT3, MCM3AP-AS1, NOL4L, PPM1K, ITSN2, ADAMTS12, CEBPD, TMEM60, SLC52A2, REEP4, ARHGEF4-AS1, ADAM8, CFL1P1, C1R, SESTD1, LRRC8D, RN7SL346P, RAP2C-AS1, SECISBP2, DNM3, ENSG00000257341, ECPAS,
SNX14, AC010997.3, ACOT8, ENSG00000217801, KDELR3, PTN, IRAK1, SMYD2, SAT1-DT, PPCDC, MINK1, STAG3L3, CLTA, GGA1, RTN4IP1, ATG2A, ENSG00000264538, ENSG00000249494, SKIDA1, PRUNE1, RIOK1, APPBP2, SMG1P3, RABL2A, NUTM2B-AS1,
CCZ1P1, IGFBP6, TOB2, LOC107986277, DNM2, AC011731.1, RPL7, TIMM9, COLEC11, ENSG00000230124, ENSG00000282527, SYMPK, ZNF22-AS1, ENSG00000145979, THBS3, HDHD2, CLYBL, HSPA1L, MTUS2, RANBP10, COL9A2, PHF13, SYDE2, ANP32B, CYB561D2,
TSEN2, AIFM1, ARSG, WDR6, PDZD2, BOLA3-DT, FRMD4B, MTA2, AC005355.1, ENSG00000260641, ACCS, ENSG00000254929, POLR1H, CFAP58-DT, ARL6IP5, ARVCF, BTG4, DCXR-DT, PSCA, CGB7, GATA6-AS1, SNORA78, BCL2L13, TOP3B, RFWD3,
SNHG7, MIR3193, PLSCR1, NUDT11, ENSG00000247199, TVP23C-CDRT4, AHNAK, SKP1, ECE1, IMMT, PAQR3, BAIAP2L1, MAPKAPK5-AS1, FAM89B, AL645608.8, AC084864.1, NFU1, HACD3, BLZF1, H2BC7, ENSG00000256591, DMGDH, ETV1, LOC127814295, SPRTN,
DCXR, GRM5, MKLN1, AC136475.3, MCF2L2, HAS2, CD9, DMAC2, CASD1, ENSG00000265257, ENSG00000230185, ENSG00000271443, AARS1, MED27, ZIC1, LOC124909376, EVC, MZT2A, LEPR, ENSG00000271022, SUPT20H, ENSG00000225039, ST6GALNAC4, MIR3164, SECISBP2L,
SP110, ENSG00000243766, BSCL2, CTBS, UFD1-AS1, CATSPERE, ZFP36, CPLX2, ENSG00000145391, MDGA1, SND1, SLCO5A1, PDGFRB, AOPEP, ENSG00000278966, ZMYND15, AC074044.1, MAP3K9-DT, EMBP1, TRIP13, SNRPA1-DT, DPY19L2, EMC9, KIF13A, HBEGF,
C5orf47, AJ003147.1, ENSG00000259664, TRIM11, CCDC92B, NOCT, RELA, RAD9B, SHOX2, RAB18, LTBP3, UBXN4, CIMIP6, RTKN, DCUN1D3, PPP2R3A, CCDC7, MUC1, Y_RNA, KIF16B, BFSP1, NCAPG, RBM6, MACROD1, CPNE7,
ACAD11, AC244453.2, NHLRC2, AC016257.1, GNA12, ENSG00000227803, ENSG00000282278, ZFP1, PXN, PUS10, PRRT3-AS1, FKBP4, RCHY1, SEC13, LINC03140, KIAA0319L, NOC3L, PLGRKT, ENSG00000259595, DCAF4, ABCC6, CDK8, DARS2, SAT1, ESPN,
ENSG00000229388, TRPC4AP, NDFIP2-AS1, ENSG00000261595, RHPN2, ACTG1P25, RCN1, P3H2-AS1, SIAH2, HMOX1, LANCL1, TLCD4-RWDD3, PODXL, MIR3913-1, PIAS2, ENSG00000256407, MIR193A, ZDHHC6, TMEM50B, PDE4DIP, PDE4D, ENSG00000176933, CDK5RAP2, GCHFR, CUEDC1,
BZW2, CSTF1, TSPY26P, SPEF2, ARHGAP1, DNAJC5, DNASE1L2, IFT140, AC068831.6, ENSG00000230555, U2SURP, GPAT3, NDUFV3, TLN2, ELAC1, AP003555.2, ZNF543, NDOR1, RCAN3, ENSG00000258384, MED13L, CSTF3, TNRC6A, PHF2, UBE3C,
GPR37, FLVCR2-AS1, FAM227A, PDP2, ALDH4A1, DEAF1, CPSF4, GPR199P, TM4SF1-AS1, CRYBG1, AC003101.2, TOMM40L, ITGA4, ACSS3, TIMP1, SYS1, RAD51D, AL139035.1, RAB11B, ENSG00000273129, ENSG00000246323, ENSG00000280233, ENSG00000271040, PROSER3, MTMR2,
TRAPPC8, TIMM22, ATG5, TSHR, THOC7, AC015726.2, C4orf46, MRPL4, RPL9, AMOTL2, ZNF615, CRYBA1, SUSD5, ENSG00000267737, FLNC, PFKFB3, NF1, VTRNA1-1, SLCO2B1, WAPL, LOC124903667, NOX5, FBXL17, ZNF763, GJB3,
OSTF1, LOC389602, ZNF148, TMEM220-AS1, ENSG00000265179, CMC4, EP300-AS1, AXIN1, UBL7, TECPR2, ENTPD3, RFC4, ZDHHC23, ARHGEF6, NOD1, CIAO3, TMEM105, FMN1, HRK, AC135048.3, SIGMAR1, IL17RC, PEX3, DNAJC14, HAGLR,
MICALL2, PITX1-AS1, ENSG00000261514, ZNF101, SLC68A1, PARG, CPE, SUGT1P3, CDH8, ZNF112, MOAP1, LINC01108, ZC3H10, SNRNP70, AC009961.1, PDE2A, ANKRD26, CIAO1, MYCBP2, UBP1, PSMB4, PRKAB1-AS1, ENSG00000227817, RAP1GAP, GRID2,
PNPO, RBFA, ZEB1, POMGNT2, GADD45GIP1, PPP1R14B, LRRC40, H2AC10P, ENSG00000272145, ENSG00000257723, AKR7A2, DUSP12, AC112907.3, AC027682.6, PTGES3L-AARSD1, CLDN14-AS1, ENSG00000273269, HENMT1, RHBDF2, ANKRD13D, TNNC2, DOK7, BCL11A, FBXL8, MAN2A2,
AP1S3, PKDCC, LOC105375875, RASSF3-AS1, AL512380.2, ATF1, AC009570.1, FAM174A-DT, TENT4B, PSMA2, PAX9, VSNL1, PPP1R15A, SOAT1, FLOT2, NINJ2, CHST10, DTL, STRBP, PARD3B, LRRC2, SPTBN1, NBPF19, NELL2, RNU4-67P,
GUCY1A2, WDR7, PFAS, AC245052.7, PKNOX2-DT, LINC03146, MYO1C, KRR1, UBE2QL1, ST3GAL1, MLEC, RAD51AP1, ENSG00000231933, LEMD1, PPIC, C1QTNF1-AS1, ENSG00000280194, KLHL36, PDZD7, TMEM231, ANKRD34A, SV2C, TCF4, PLSCR4, LINC00664,
ACAA2, U47924.2, ZNF107, AC017100.1, PRDM11, MACROH2A2, TIMM10B, GALNT14, AC097358.2, MLX, HNRNPK, ZFAND3, WDR26, ENSG00000280426, TK1, ENSG00000272523, CDKN2AIP, AL445490.1, PSMD9, CHAF1A, NDUFB8, AC104063.1, GNL1, ENSG00000279708, GSTA4,
FIBCD1, ODAD3, ZNF721, Z99572.1, ENSG00000203709, ARID3A, TSKU, CRISPLD1, AL031665.2, OSR1, TIGD5, CDNF, SAMD15, PIH1D1, HERC5, GTSE1-DT, ENSG00000244239, LRRC42, AC078802.1, MCM7, SLC66A3, SIRAL2, ERP29, AC026770.1, LINC02166,
SIDT2, MCHR2-AS1, HIST1H3C, HMCN1, AP001412.1, HUS1, ABHD14A, ARL16, ARHGAP42, ERICH6-AS1, ATP8A1, ENSG00000270604, AC242426.3, ENSG00000279901, ZNF573, UBQLN1-AS1, ENSG00000249740, DFFA, ZNF566, EMILIN1, ENSG00000267475, B3GLCT, AP000350.5, PROCA1, OVGP1,
CCDC106, SLC22A5, TRMT6, ENSG00000274430, CYP26A1, CKLF, SLC6A6, VASH2, ZC2HC1A, RAB3IP, GGA2, LENG1, NSG2, TBC1D22A-AS1, SRC, PPM1M, ZNF800, PINX1, CCDC92, ACBD5, H2BC11, HEXB, LINC01270, HEXA-AS1, ENSG00000248235,
DERA, YES1, DUS2, LINC00941, PTTG1, CXCL16, OSBPL6, ENSG00000277694, SPAG4, ZNF697, PRR7, TSTD3, BHLHE22-AS1, NAA50, RXYLT1-AS1, NAA38, Z99774.1, VEGFB, ENSG00000262879, MGMT, NEURL1, ENSG00000249240, UBXN7, ADNP-AS1, ZNF142,
LRRC41, CRIM1-DT, ADAT2, SAR1B, FOXQ1, SMAGP, FAM114A1, AHCYL1, MED13, CRYZL2P-SEC16B, ENSG00000272894, SLC35E2B, TOP2A, CEP128, AIMP2, CDYL2, ZNF226, MIR574, TAL1, PELP1-DT, ECSIT, MARVELD1, ZNF84, SPHK1, TBC1D8,
SIRT5, SSC4D, APBB1, TM2D3, CIDECP1, MAN2B2, AL118522.1, MCM9, ENSG00000265008, GLIDR, LINC01970, ENSG00000227018, ACAT2, RHOD, FAM151B, CRHR1, TSPO, CDC37, RN7SKP161, DAGLB, ROR1, DESI2, TSNAXIP1, NBR2, FGF2,
PLOD1, EBF4, RBM8A, PNCK, ETFDH, SCAMP1-AS1, SH3BP5, MFN1, SCN4B, FRMD3, NAGA, ENSG00000233483, MICU3, NFATC3, LRIG3, LGR6, FUNDC1, RELN, SRCAP, AC106739.1, AC007881.3, USHBP1, UBE2E3, PARP1, TTBK2,
SMO, PPIL4, EXTL3-AS1, TNFAIP1, GPD1L, SNX29, SNHG20, PLEKHA3, JARID2-AS1, GAB1, AC092119.3, AC093249.2, RNU6-9, SH2D7, TLE3, ENSG00000273872, CFAP70, TARBP1, VLDLR-AS1, AGTPBP1, TMEM121, OSBPL9, PPIF, ATAD3B, NOL9,
TXNL4A, TCF25, EBNA1BP2, MRPL44, FGF12, PCTP, FAM24B, LOC105372430, ANKRD17, AC008735.2, ENSG00000176124, ATOSA, VWA8-AS1, CHST8, AC009061.1, CNOT4, U2AF2, ALKBH6, DEDD2, RBM4, UVRAG, INPP5B, ENSG00000234688, AC099343.2, RPS11,
STAT1, NPHP3-ACAD11, GNAI3, ADH5, RAG1, PGGT1B, ENSG00000228144, BRCC3, SOS2, SCP2, MLH1, HMOX2, ENSG00000124224, SMIM19, COX18, FAM241A, CDKN1B, AP001062.2, TRIR, POPDC1, GRK2, LRRC26, TGIF2-RAB5IF, ZNF175, CKB,
KIAA1549, ENGASE, ARSD, MAP1B, ENSG00000236894, UTP4, H2AC17, UNC119B, MXI1, MX2, GNAI2, C1orf56, EXOSC1, AL049796.1, IL11RA, HSD11B1-AS1, VARS1, SALL1, LOC105370947, CCDC12, SLC16A3, IFRD1, ENSG00000233246, REEP6, ENSG00000281501,
GALNT7, CCDC28B, C1QBP, BMPER, MRPS28, ATP2A2, TUT4, PREX1, PTGDS, N4BP3, TBC1D17, B3GAT2, ENSG00000250600, PMS2P4, SETD9, NUDC, ACVR1, SLC22A20P, GPR15LG, CNTN2, UBE2E1, SLC37A4, GDPGP1, B3GNT3, GEN1,
PPIL6, ENSG00000271109, ENSG00000279689, DPM1, SEC14L5, SOCS3-DT, VEGFA, AC104564.3, ARHGEF2, PRP4K, PRIMPOL, GANC, EXOC1, SMG9, NCALD, SARM1, NAP1L1, PPP1R12A, AL117335.1, TSPAN5, ENSG00000256566, ENSG00000276690, MRPL38, KATNBL1, ENTREP3,
YWHAG, TCF7L2, DYNC1I2, AC009065.7, NDUFS1, PPFIA4, ATL2, AC015912.3, SYNGAP1, PSMA1, SHISA8, H2AC21, BUD23, SAXO2, LINC02614, NF2, ENSG00000270330, TNFRSF10A, ROGDI, ARID2, ZNF563, ZNF575, FBXL14, MRPL47, TUBA1B,
EML4, TPI1, TWIST1, AIP, ZSWIM8, KIAA0825, NELFB, ECHDC2, SCYL3, ADCK5, ATP1B3, AKT1S1, NUDT3, PYCARD, DSEL-AS1, ENSG00000270412, ITGB2-AS1, SKOR2, DENND6A, SPTBN2, RBM28, SERPINH1, TYRO3, TAPBP, RNF121,
LYSET, ISY1-RAB43, NBPF15, MRPL57, CAT, ZNF252P-AS1, AL392172.1, EXOSC8, HCFC2, ANP32E, KLHDC7A, AGPS-DT, IQUB, TEPSIN, ZBTB18, ENSG00000255513, NAA20, HS3ST5, STXBP5, EIF4G1, FIGN, RALA, PEX11A, ENSG00000243981, ARHGAP32
